Organism: Rattus norvegicus
Source: miEAA, GO Annotations indirect mature

microRNAs (7):
rno-let-7d-5p, rno-miR-124-3p, rno-miR-190a-5p, rno-miR-30a-5p, rno-miR-30c-5p, rno-miR-338-3p, rno-miR-383-5p

microRNA set: negative regulation of type B pancreatic cell apoptotic process (GO:2000675)
